# Overexpressed with caloric restriction

Organism: Mus musculus
Source: GenDR

Genes (100):
- 4432414F05Rik (RIKEN cDNA 4432414F05 gene)
- 4833417J20Rik (RIKEN cDNA 4833417J20 gene)
- Abcg5 (ATP binding cassette subfamily G member 5)
- Ablim3 (actin binding LIM protein family, member 3)
- Acot12 (acyl-CoA thioesterase 12)
- Acot4 (acyl-CoA thioesterase 4)
- Adcy1 (adenylate cyclase 1)
- Adh1 (alcohol dehydrogenase 1 (class I))
- Aldh1a1 (aldehyde dehydrogenase family 1, subfamily A1)
- Aldh1a7 (aldehyde dehydrogenase family 1, subfamily A7)
- Angptl4 (angiopoietin-like 4)
- Aqp6 (aquaporin 6)
- Arrdc2 (arrestin domain containing 2)
- BC089597
- Bnip3 (BCL2/adenovirus E1B interacting protein 3)
- Cbr1 (carbonyl reductase 1)
- Ccn2 (cellular communication network factor 2)
- Cd163 (CD163 antigen)
- Cobll1 (Cobl-like 1)
- Cpt1a (carnitine palmitoyltransferase 1a, liver)
- Cry1 (cryptochrome circadian regulator 1)
- Crym (crystallin, mu)
- Cyp2b13 (cytochrome P450, family 2, subfamily b, polypeptide 13)
- Cyp2e1 (cytochrome P450, family 2, subfamily e, polypeptide 1)
- Cyp2j6 (cytochrome P450, family 2, subfamily j, polypeptide 6)
- Cyp4a14 (cytochrome P450, family 4, subfamily a, polypeptide 14)
- Cyp7a1 (cytochrome P450, family 7, subfamily a, polypeptide 1)
- Dbp (D site albumin promoter binding protein)
- Decr1 (2,4-dienoyl CoA reductase 1, mitochondrial)
- Decr2 (2-4-dienoyl-Coenzyme A reductase 2, peroxisomal)
- Dusp1 (dual specificity phosphatase 1)
- Ehhadh (enoyl-Coenzyme A, hydratase/3-hydroxyacyl Coenzyme A dehydrogenase)
- Enpep (glutamyl aminopeptidase)
- Epb41 (erythrocyte membrane protein band 4.1)
- Etnppl (ethanolamine phosphate phospholyase)
- Fam107a (family with sequence similarity 107, member A)
- Fkbp5 (FK506 binding protein 5)
- Fmo3 (flavin containing monooxygenase 3)
- Fzd1 (frizzled class receptor 1)
- Gpr146 (G protein-coupled receptor 146)
- Gys2 (glycogen synthase 2)
- Hacl1 (2-hydroxyacyl-CoA lyase 1)
- Hcar2 (hydroxycarboxylic acid receptor 2)
- Herpud1 (homocysteine-inducible, endoplasmic reticulum stress-inducible, ubiquitin-like domain member 1)
- Hsd17b2 (hydroxysteroid (17-beta) dehydrogenase 2)
- Ifrd1 (interferon-related developmental regulator 1)
- Igfbp2 (insulin-like growth factor binding protein 2)
- Inmt (indolethylamine N-methyltransferase)
- Irs2 (insulin receptor substrate 2)
- Klf10 (Kruppel-like transcription factor 10)
- Klf15 (Kruppel-like transcription factor 15)
- Klf9 (Kruppel-like transcription factor 9)
- LOC100044830
- LOC100047583
- Lpin1 (lipin 1)
- Map3k6 (mitogen-activated protein kinase kinase kinase 6)
- Mat1a (methionine adenosyltransferase 1A)
- Mcrip2 (MAPK regulated corepressor interacting protein 2)
- Mgp (matrix Gla protein)
- Mt1 (metallothionein 1)
- Mt2 (metallothionein 2)
- Nat8 (N-acetyltransferase 8 (GCN5-related))
- Nfkbia (nuclear factor of kappa light polypeptide gene enhancer in B cells inhibitor, alpha)
- Nr1i3 (nuclear receptor subfamily 1, group I, member 3)
- Ntf3 (neurotrophin 3)
- Per1 (period circadian clock 1)
- Per2 (period circadian clock 2)
- Pim3 (Pim3, proto-oncogene, serine/threonine kinase)
- Pla2g12a (phospholipase A2, group XIIA)
- Plcxd3 (phosphatidylinositol-specific phospholipase C, X domain containing 3)
- Plin4 (perilipin 4)
- Plin5 (perilipin 5)
- Por (cytochrome p450 oxidoreductase)
- Ppara (peroxisome proliferator activated receptor alpha)
- Rbp7 (retinol binding protein 7, cellular)
- Rgs16 (regulator of G-protein signaling 16)
- Rhbdd2 (rhomboid domain containing 2)
- Rhobtb1 (Rho-related BTB domain containing 1)
- Sall1 (spalt like transcription factor 1)
- Sds (serine dehydratase)
- Slc25a25 (solute carrier family 25 (mitochondrial carrier, phosphate carrier), member 25)
- Slc25a42 (solute carrier family 25, member 42)
- Slc37a4 (solute carrier family 37 (glucose-6-phosphate transporter), member 4)
- Smoc1 (SPARC related modular calcium binding 1)
- St3gal5 (ST3 beta-galactoside alpha-2,3-sialyltransferase 5)
- Sult1a1 (sulfotransferase family 1A, phenol-preferring, member 1)
- Sult1c2 (sulfotransferase family, cytosolic, 1C, member 2)
- Sult1d1 (sulfotransferase family 1D, member 1)
- Sult2a6 (sulfotransferase family 2A, dehydroepiandrosterone (DHEA)-preferring, member 6)
- Sult3a1 (sulfotransferase family 3A, member 1)
- Sun2 (Sad1 and UNC84 domain containing 2)
- Tmem218 (transmembrane protein 218)
- Tns2 (tensin 2)
- Tob1 (transducer of ErbB-2.1)
- Trp53i13 (transformation related protein 53 inducible protein 13)
- Tsc22d3 (TSC22 domain family, member 3)
- Usp2 (ubiquitin specific peptidase 2)
- Wee1 (WEE 1 homolog 1 (S. pombe))
- Zbtb16 (zinc finger and BTB domain containing 16)
- Zfp354a (zinc finger protein 354A)
